# RNA Polymerase II Complex Binding (GO:0000993)

Organism: Homo sapiens
Source: Enrichr library GO Molecular Function 2026
Set type: genes annotated to a Gene Ontology molecular function
Resource: http://www.geneontology.org/

Genes (41):
AGO1, AGO2, AR, BRD4, CCAR2, CDC73, CTR9, DHX9, DRAP1, ELOF1, ELP2, ERCC5, ESRRB, GPN1, GTF2A1, GTF2A2, GTF2B, GTF2F1, HNRNPU, LLPH, NCOA3, PAF1, PCF11, PCIF1, POLR2M,
RECQL5, RPRD1A, RPRD1B, RPRD2, RTRAF, SCAF1, SCAF8, SMYD2, SUPT4H1, TAF1, TBP, URI1, UVSSA, WAC, WDR43, ZNF326
